# nuclear pore cytoplasmic filaments

Organism: Drosophila melanogaster
Source: Gene Ontology annotations
Aspect: cellular component
Evidence codes: IBA biological aspect of ancestor; ISS sequence or structural similarity

Filamentous extensions on cytoplasmic face of the nuclear pore complex (NPC). In S. cerevisiae, Nup159p, Nup82p, and Nup42p contribute to the cytoplasmic filaments. In vertebrates, Nup358 is a major component.

Genes annotated directly (4):
- Dbp80 (Dead box protein 80): part of, ISS
- Gle1 (Gle1 RNA export mediator): part of, IBA
- Nup98-96 (Nucleoporin 98-96kD): part of, IBA
- CG43711 (uncharacterized protein): part of, IBA

Identifier: GO:0044614
Synonyms: cytoplasmic fibers of the NPC; cytoplasmic fibers of the nuclear pore complex
Parent terms: is a nuclear protein-containing complex; part of nuclear pore
